r3 part of reticulotegmental nucleus, shell portion
Mus musculus, Enrichr library Allen Brain Atlas

Set type: genes expressed above or below the brain average in a brain structure
Resource: http://www.brain-map.org/

Up-regulated or higher (301):
Vars1 Mkrn2 Slco3a1 Hecw1 Esrrg Ap3s2 Cdan1 Ntf5 Paqr8 Hlx Myom3 Usp39 Slc27a4 Nrip2 Rragb Anxa5 Zcchc17 Acrbp Elf4 Ddt Capn1 Scnn1g Poc1b Nherf2 Slco2a1
Ldlrap1 Tcf12 Tmem127 Vps52 Agr3 Usp50 Allc Vsnl1 St3gal4 Vasp Smtnl2 Apc2 Pym1 Fgfr1 Adamts2 Sptlc3 Nsfl1c Paqr4 St6galnac4 Tbx15 Agap1 St3gal3 Zscan29 Crebzf Bbs5
Pnma5 Prss42 Pfdn4 Sfn Vps37a Nol7 Scg3 Mark4 C2ORF72 Pnpo Bcan Fundc2 Mns1 C14ORF37 Pcbp3 Qprt Irx2 Eef1d Traf5 Mrpl10 Tor1aip2 Zhx1 Fhip2a Cdc42bpg Mindy1
Dguok Atmin Efr3a Tubgcp3 Gask1a Trip11 Fam163a ZNF764 Tpo Glcci1 Bcas3 Ak4 C6ORF136 Itgb5 Pknox1 Ccdc8 Abhd8 Lrsam1 Bpifb1 Lpcat1 Ca3 Cd72 Cds2 Esrrb Yif1a
Dgkq Clrn3 Tle2 Hsd17b7 Mthfsd Carmil2 Arl4c C1ORF233 Cdr2l Brca2 Tfpi Gmps Hoxa4 Pcdhb16 Col27a1 Pttg1ip Dennd5a Elp3 Rab30 Deptor Spp1 Oasl2 Cast Clec4d Gpr137
Thumpd2 Scrn2 Pcnp Gnat2 Csdc2 Sipa1l2 Il1rapl2 Hmga1 Mab21l1 Ermp1 Panx2 Cdh23 Slc4a3 Phf20 Plekhg3 Nme5 Abca7 Tatdn3 Upf2 Dnlz Plxnb3 Optn Gls Tmcc2 Pdgfrl
Mrpl43 Hif3a Tln1 Anxa4 Adamdec1 Tph2 Pars2 Sec24a Coq7 Adamts10 Abraxas2 Mcm3 Eif2b3 Dip2c Slc12a3 A1bg Crtac1 Snrpd2 Trmt112 B3gat3 Fgd5 St6gal2 Patz1 Slc36a4 Kat5
Bcap31 Nrbp1 Cox4i1 Traf7 Phospho2 Whamm Pou2af3 Nefh Nup210 Rgs6 Rnf115 Grm8 Iqcj Mgat5 C10ORF88 Tsfm Sgo2a Zfp521 Pacsin2 Slc35h1 Foxd4 TAS2R7 Rnd2 Mrpl13 Dennd2c
Fez2 Ndst4 Dnajc1 Wdr74 Zfp385b Cish Acbd4 Pde6c Pdzd7 Antkmt Adss1 Tonsl Dll1 Fbxo17 Glp1r Sclt1 Plb1 Emd Lrrc49 Rchy1 Lrrc34 Rorc Phldb2 Ccdc89 Sack1d
Glrb Chaf1a Nr1h4 Cntnap4 Tssk4 Elmo1 Slc25a17 Chaf1b Snrnp25 Tubgcp6 Tbxas1 Spata7 Ywhaz Atp6v0a1 Apba1 Fan1 Tufm Hgd Orc3 Mrpl35 Akap8 Sdcbp Slc19a1 Ambn Tshz2
Ropn1l Cotl1 Osbpl5 Ppil3 Cacng1 Rtn2 Atp8a2 Fstl1 Stat6 Ank1 Neu2 Mab21l2 Chrm2 Dennd4b ZNF384 M6pr Sec16b Galntl5 Zfp217 Clca2 Hrh1 Spr Ndufa6 Fam98c Glrx5
Klhl34 Insl6 Pgghg Alms1 Snap91 Cdh7 Mrpl45 Hapln4 Mrap2 Ptger2 Rnf152 Ankrd35 Pcmtd1 Slc25a5 Sirt4 Gpr37 Suclg1 Lama1 Sema3e Plekhf2 Utrn Serac1 Gtpbp8 Uap1 Tmed4
Ints3

Down-regulated or lower (300):
Ttpal Amhr2 Stag3 Doc2b Inpp5d Clec4n Dnaaf19 Pcdhga9 Umodl1 Map3k15 Rtn4rl2 Or51a7 Orai3 C1ORF111 Dhrs7b Col4a1 Fam181b Akap7 Lrguk Ormdl2 Csrnp3 Elovl7 Ang Lamc2 Rybp
Lin54 Samd14 Izumo1r Rfx4 Zdhhc2 Cel Igsf9 Slc26a9 Lrrc23 B9d1 Upk3a Spz1 Neil2 Mcm4 Vangl1 Gal3st2 Pcdhga5 Zmat1 Clec12b Fam98a Ro60 Pcdh20 Slc24a5 Serpinc1 Prkaa2
Trim45 Tmem212 Dnmt3l Serpinb9 Ttn Stoml3 Dbf4 Bhlhe23 Il4ra Cadps2 Cldn17 Nnmt Ramp3 Pdilt Polr1f Cenpk Shc1 Syt6 Prss46 Cdc40 Calb1 Pramel13 Il7r Ajap1 Pnma3
Pde8b Or5ar1 Kcnk5 Six6 Cpne2 Ripor2 Plekhh2 S100a13 Pkd2 Trim65 Arhgap28 Bace2 LOC101928761 Cntn5 Pcdha12 Cgref1 Sra1 Sh3tc2 Crygb Ticam1 Il36g Hnrnpa2b1 Cep57 Hnrnph3 Rs1
Mis18bp1 C2ORF80 Gkn1 Ptprk Dlk2 Tgfb2 Pcgf5 Tnfrsf18 Cox18 Kctd13 Id4 Cacna1g Amotl2 Gins3 Scgb3a2 Cd84 Fsip1 Tnfrsf1a Lgals4 Dlg2 Sox14 Senp1 Foxg1 Acvr2b Ttc36
KIAA0040 Slc2a9 Or52j3 Pbld1 Mcub Bpifc Pcca Or51d1 Scube1 Nwd1 Tbpl2 Foxc1 Chmp6 Jazf1 Trim40 Nnat Cfap184 Trappc6a Tmem47 Lgsn Or6s1 C17ORF97 Pfkfb4 Mtnr1b Tsnaxip1
Prkcg Klk4 Rccd1 Ltbr Erlin2 Tmem42 Eya2 Sprr3 Msn Syt10 Spats2l Serp2 Bag4 Zpbp Zmynd10 Satl1 Mfap5 Nol4 Il15ra Camk1 Creb3l4 Lhx2 Ttc16 Galnt13 Gins2
Terf2 Sycp2 Abca8b Tom1l1 Sfmbt2 Pole Gmeb2 Pde7b Ankmy1 Cib1 Ptchd3 Thbs2 Ankrd45 Saxo2 Gpr135 Lypd6 N4bp2 Tac1 Pex7 Pcdh8 B3gat2 Adam12 Itgbl1 Tm4sf1 Stra6
Ccdc57 Pwwp3b Saxo6 Mst1r Odad2 Noc4l Ncan Septin8 Zp2 Map3k14 Drc5 Bsnd Rbm39 Slc44a5 Tmem8b Pter C2ORF40 Plpp5 Ptpro Hexd Ikzf4 Xkr4 Gkn2 Kirrel3 Scube2
Srsf7 Gemin8 Gpr33 Gfer Kctd16 Lepr Gstcd Tmem213 Gria1 Prelid2 Rbpms Atp2b4 Dpyd Rorb Bmper Kcna4 Nr2f2 Slc4a5 Asrgl1 Ier5l Cfap53 Siglecl1 Frmd6 Met Gnb4
Ano7 Hey2 Ccdc73 Thsd7a Tram1 Krt27 CYP2C8 Gda Bmp2k Pgm5 Slc25a18 Pck2 Cxcr3 Pm20d2 Rab3c ZNF7 Gpbp1 Pdia2 Icam5 Apoa1 Galr3 Fezf2 Capg Prdm6 Lsm6
Pigw Ccdc182 Shroom4 Cdh4 Wnk4 G2e3 Vwa5b1 Smad2 Spata25 Vrk1 Nek11 Npm3 Herc6 Tas2r131 ZNF502 Hoxd3 Astn2 Lhpp Gnai2 Arl5b Rgs13 Lyg2 Hrh3 Trim55 Kcnip2
